GCN2-mediated signaling
Xenopus laevis, Gene Ontology annotations

A series of reactions in which a signal is passed on to downstream proteins within the cell via GCN2 (also known as EIF2AK4), an intracellular protein kinase that is activated by stress signals, such as amino acid starvation.

Identifier: GO:0140469
Synonyms: EIF2AK4-mediated signaling
Parent terms: is a integrated stress response signaling
Aspect: biological process
Evidence codes: IEA electronic annotation; ISS sequence or structural similarity

Genes annotated directly (2):
- eif2ak4.L (eukaryotic translation initiation factor 2 alpha kinase 4 L homeolog): acts upstream of or within, IEA
- impact.L (impact RWD domain protein L homeolog): acts upstream of or within, ISS
